Weber syndrome
Homo sapiens, Enrichr library Rare Diseases AutoRIF ARCHS4 Predictions

Set type: genes associated with a disease
Resource: https://amp.pharm.mssm.edu/geneshot/

Genes (200):
A2M, ABCC1, ABL1, ACIN1, ACSM5, ADIPOR2, AFM, AGPAT3, AGT, AGXT, AKT1, ALB, ALDH4A1, AMBP, ANAPC2, ANO6, AOX1, AP3D1, APLP2, APOA5, APOC1, APOC4-APOC2, APOH, ARFGEF2, ARG1,
ARHGAP31, ARHGAP35, ARHGEF10L, ARHGEF11, ARHGEF2, ASGR2, ATN1, ATRN, ATXN2L, ATXN7L3, BAG6, BCL2L2, BLTP2, C1S, C3, C4A, C4B, C4BPA, C8A, C8B, C9, CD81, CDC42BPB, CERS2, CFB,
CFHR4, CFHR5, CHMP4B, CLCN7, CLPTM1, CMTR1, CPB2, CYFIP1, CYP27A1, CYP2C8, CYP2C9, CYP2E1, CYP4A11, DENND5A, DNM2, DPYS, EIF4G1, EPB41L2, EPHX1, ERF, F11, F2, F7, F9, FAM168B,
FGA, FGB, FGL1, FTCD, FURIN, GAA, GAK, GANAB, GCN1, GLUD1, GPR107, GRINA, H6PD, HDLBP, HIRA, HPR, HSD17B6, HTT, HUWE1, IGF2R, ILRUN, INF2, INPPL1, INTS1, ISY1-RAB43,
ITIH1, ITIH3, ITIH4, KDM5C, KHNYN, LAMB2, LAMP1, LRP1, LRP5, LSS, MAPKAPK2, MAT1A, MBL2, MGAT1, MGAT4B, MINK1, MOGS, MPRIP, MST1, MTND4P20, MYH9, MYO9B, NACC2, NCOR2, NDST1,
NFE2L1, NOMO1, NOMO2, NOP9, NUCB1, OGFR, ORM1, ORM2, PACSIN2, PAH, PC, PFKFB3, PHRF1, PICALM, PIP5K1C, PLEKHM2, PLG, PLXNB2, PLXND1, PNPLA6, PPP3R1, PPP6R2, PROC, PRPF8, PRRC2A,
PTPN23, RAPGEF1, RP5-966M1.6, RRBP1, RUSF1, SBF1, SCAF1, SDF4, SEC16A, SEC16B, SEC61A1, SEPTIN9, SERPINF2, SIRPA, SKI, SLC12A4, SLC22A1, SLC23A2, SLC2A2, SLC38A3, SLC39A14, SLC39A7, SLC4A2, SMG5, SNX33,
SPTAN1, SPTBN1, SUPT6H, TAOK2, TBC1D2B, TBC1D9B, TF, TFE3, TGOLN2, TJP2, TLN1, TM9SF4, TMBIM1, TMEM127, TMEM63B, TNS3, TPCN1, TRAPPC10, TRIP12, UBR4, UPF1, WDR81, ZC3H7B, ZDHHC5, ZSWIM8
